Organism: Aspergillus nidulans FGSC A4
Source: Gene Ontology annotations
Aspect: biological process
Evidence codes: IBA biological aspect of ancestor; IEA electronic annotation

Genes annotated directly (1):
- ANIA_05100 (CDC50/LEM3 family protein): involved in, IBA; IEA

Genes annotated directly: involved in, IBA (6):
ANIA_00144, ANIA_02011, ANIA_02477, ANIA_06112, ANIA_06614, ANIA_07165

Further genes annotated to more specific terms (2):
ANIA_08257, atg9

GO term: phospholipid translocation
The movement of a phospholipid molecule from one leaflet of a membrane bilayer to the opposite leaflet.
Identifier: GO:0045332
Parent terms: is a phospholipid transport; is a lipid translocation
Child terms with annotated genes: plasma membrane phospholipid scrambling (4)
